Cytoskeleton: centrosome: centriole
Caenorhabditis elegans, WormCat

Genes (6):
- sas-1 (C2 domain-containing protein)
- sas-7 (Spindle assembly abnormal protein 7)
- lfi-1 (Rootletin-like coiled-coil domain-containing protein)
- sas-6 (Spindle assembly abnormal protein 6)
- sas-4 (Spindle assembly abnormal protein 4)
- sas-5 (Spindle assembly abnormal protein 5)
